GO term: succinate-CoA ligase complex (ADP-forming)
Species: Bos taurus
Database: Gene Ontology annotations
Description: A heterodimeric enzyme complex, composed of an alpha and beta chain, most usually found in (but not limited to) bacteria. Functions in the TCA cycle, hydrolyzing succinyl-CoA into succinate and CoA, thereby forming ATP.
Identifier: GO:0009361
Synonyms: succinyl-CoA synthetase, ADP-forming
Parent terms: is a succinate-CoA ligase complex
Aspect: cellular component
Evidence codes: IBA biological aspect of ancestor

Genes annotated directly (1):
- SUCLG1 (succinate-CoA ligase GDP/ADP-forming subunit alpha): part of, IBA
